# tlr9

Organism: Homo sapiens
Source: Harmonizome dataset GeneRIF Biological Term Annotations
Set type: biological term
Association: gene-biological term associations from literature-supported statements describing functions of genes
Measurement: association by literature curation

toll-like receptor 9. The protein encoded by this gene is a member of the Toll-like receptor (TLR) family which plays a fundamental role in pathogen recognition and activation of innate immunity. TLRs are highly conserved from Drosophila to humans and share structural and functional similarities. They recognize pathogen-associated molecular patterns (PAMPs) that are expressed on infectious agents, and mediate the production of cytokines necessary for the development of effective immunity. The various TLRs exhibit different patterns of expression. This gene is preferentially expressed in immune cell rich tissues, such as spleen, lymph node, bone marrow and peripheral blood leukocytes. Studies in mice and human indicate that this receptor mediates cellular response to unmethylated CpG dinucleotides in bacterial DNA to mount an innate immune response. [provided by RefSeq, Jul 2008] (NCBI Entrez Gene Database, 54106)

Genes (76):
IL6, BTK, TNF, TLR4, NOD2, SYK, PIK3R3, TLR1, IRF7, CD300A, NFKB1, PTGS2, TNFRSF17, CXCL16, IL12A, ARF6, MIR7-3, IFN1@, TLR9, ESR1, TLR3, IFNG, TNFRSF13B, IL4, CXCL8,
FCGR2A, MIR7-2, MIR574, MS4A2, AKT1, IFNA1, MMP13, TLR6, IL12RB1, MMP2, FCER1A, UNC93B1, IDO1, TRIM21, IL4R, MIR7-1, CDH1, DEFB4A, TAP1, TGFA, TLR2, RIGI, MAP1LC3A, CD40, HSP90B1,
FOXP3, TSLP, BCR, CXCL12, FCGR3A, IL13, DEFB1, IL21, LDLR, HMGB1, IL10, NR2C2, TLR8, TLR10, SIGIRR, CD180, CD300C, CXCR4, MYD88, IKBKB, CD14, TIRAP, TLR5, TLR7, FOXN3,
IFIH1
